Gene list: HP_ABNORMALLY_HIGH_PITCHED_VOICE
Species: Homo sapiens
Database: MSigDB 2026.2.Hs, Human Phenotype Ontology
Description: Abnormally high-pitched voice. A persistent (minutes to hours) abnormal increase in the pitch (frequency) of the voice for the context or social situation or significantly different from baseline of the individual. []
Exact source: HP:0001620

Members (49):
TRIM37, ADAMTSL2, PPP1R15B, BLM, SEC24D, ARID1B, MFN2, WRN, MDM2, TRMT10A, SEMA5A, IGF1R, GLI2, MORC2, GRB10, MED12, SELENON, CYP19A1, C1S, SERPINH1, POLD1, FMR1, HSPG2, SRCAP, ITPA,
TTN, LMNA, NBAS, ZMPSTE24, ORC4, AR, RIN2, PCNT, RBBP8, XRCC4, C1R, GHR, MTX2, ERCC4, SMARCAL1, FAM111A, STAT5B, POC1A, CTNND2, CHRNB1, BSCL2, MYH7, P4HB, SYT2
